Organism: Sus scrofa
Source: Gene Ontology annotations
Aspect: biological process
Evidence codes: IEA electronic annotation

Genes annotated directly (1):
- PDGFRB (platelet derived growth factor receptor beta): involved in, IEA

Further genes annotated to more specific terms (1):
- CD34 (CD34 molecule)

GO term: metanephric glomerular mesangium development
The process whose specific outcome is the progression of the metanephric glomerular mesangium over time, from its formation to the mature structure. The metanephric glomerular mesangium is the thin membrane connective tissue composed of mesangial cells in the metanephros, which helps to support the capillary loops in a renal glomerulus.
Identifier: GO:0072223
Parent terms: is a glomerular mesangium development; part of metanephric glomerulus vasculature development
Child terms with annotated genes: metanephric glomerular mesangial cell differentiation (1); metanephric glomerular mesangial cell proliferation involved in metanephros development (1)
